# facioscapulohumeral muscular dystrophy 2

Organism: Rattus norvegicus
Source: Rat Genome Database disease ontology annotations
Evidence codes: ISO sequence orthology

A facioscapulohumeral muscular dystrophy that has material basis in digenic inheritance of a heterozygous mutation in the SMCHDI gene on 18p11.32 and a haplotype on chromosome 4 that is permissive for DUX4 expression.

Genes annotated directly (7):
- Adss1 (adenylosuccinate synthase 1): ISO from ClinVar PMID:25741868
- Pura (purine rich element binding protein A): ISO from ClinVar PMID:25741868
- Ryr1 (ryanodine receptor 1): ISO from ClinVar PMID:23826317
- Smchd1 (structural maintenance of chromosomes flexible hinge domain containing 1): ISO from OMIM; ISO from ClinVar PMID:16199547; ISO from CTD PMID:23143600
- Dysf (dysferlin): ISO from ClinVar PMID:25741868
- Rtn2 (reticulon 2): ISO from ClinVar PMID:25741868
- Tk2 (thymidine kinase 2): ISO from ClinVar PMID:12682338

Identifier: DOID:0111193
Synonyms: facioscapulohumeral muscular dystrophy 1B; facioscapulohumeral muscular dystrophy 2, digenic; facioscapulohumeral muscular dystrophy, type 1B; facioscapulohumeral muscular dystrophy, type 2; FSHD1B; FSHD2
Parent terms: is a digenic disease; is a facioscapulohumeral muscular dystrophy
